L3MBTL2 (L3MBTL histone methyl-lysine binding protein 2) (part 1 of 4)
Homo sapiens, GTRD 20.06

Method: at least one ChIP-seq meta-cluster of the factor in the promoter, -1000 to +100 bp from the transcription start site

Bound genes (9626):
PGAM1, PRPF4, GPRASP2, ENSG00000233547, RDM1, SSX1, RICTOR, ZNF252P-AS1, AC007950.2, INTS6-AS1, GLMP, LRIG2, PGGT1B, COL18A1, RPS6KL1, ZNF8, IMPG1, ENSG00000223797, HNRNPD, ATP1B3, PIAS4, ENSG00000282278, ZBTB8A, PPIL6, SLC7A5,
TWNK, XPOTP1, ATF7, AFG3L2, TSHR, BX322234.2, ENSG00000257327, RNF103, TSFM, LINC03011, R3HDM2, GRM4, ENSG00000120709, LOC100507250, RASGRP1, MRPL52, PDCD7, TMEM138, PITPNM3, LMTK2, HADH, IRS2, ENSG00000267280, ENSG00000267751, CT75,
CCDC51, PYROXD2, DGAT1, SLC39A7, MIR3659HG, ENSG00000223473, CDCA2, VLDLR-AS1, TRIM45, AC090527.3, SHFL, EIF3F, AC010735.2, AF129075.2, DIABLO, PPM1N, IL4, SH3RF2, VCF2, LOC729732, PCNX4-DT, CENPK, LINC03146, LNCATV, ENSG00000273784,
ENSG00000273189, SPTBN4, RNVU1-22, FAM151B-DT, RPP38-DT, ENSG00000274647, MYB, NCAM1-AS2, AC140725.1, ACSF2, DBNDD2, PTP4A2, ENSG00000234142, TVP23A, SSR4P1, NKAIN1, DENND6B, DGKK, ENSG00000248092, TMEM126A, ENSG00000266604, MDM4, ACER2, CT62, KLHL28,
TNFRSF14, MTCH2, TSNARE1, SLC25A40, AC015795.1, SLC22A15, MACIR, MIPOL1, ZSCAN21, TBL1X, DCAF6, MST1R, AASDH, CXorf38, UBLCP1, GNB1, ANKRD13B, SLC40A1, KCNJ2, EBF4, AL159153.1, PDIA3, ENSG00000241621, ENSG00000255992, OGFOD2,
MST1, UBE2Q2P13, IL17RA, NFE2L2, SBDS, TDP1, MIR7155, PRRT2, BCAS4, AC117394.2, SLC11A2, ZNFX1, H4C12, LEF1-AS1, ENSG00000258017, ENSG00000283141, ITGA11, IQANK1, MNMIP1, GUCY1B1, LOC124905119, CD33, ENSG00000259132, NXPH4, MAGEA8,
TMEM192, MAN1C1, ANPEP, FHL2, UQCC5, ENSG00000225098, THAP5, HSPA5-DT, PARP16, YWHAQ, MGAT3, AC005828.3, MSANTD3, ENSG00000245281, IRF1, PSMA3, PITPNC1, SRD5A3-AS1, U2AF1L4, PIK3IP1, ZSCAN2, GAPVD1, CUL1, NISCH, SEMA3F,
PDK1, ENSG00000255139, KCNJ11, PIAS2, CIP2A, XPO4, MNX1, HADHB, MIR3197, AL162386.2, LINC02774, ENSG00000166848, MCAT, MIR4664, SHPRH, AC004233.1, RBSN, C10orf143, ENSG00000253981, FLYWCH1, SLC22A31, INTS2, STKLD1, KIAA2013, TTC23,
DLG1-AS1, AP1M1, ENSG00000229715, TIMM22, ERBB3, WDSUB1, CD8A, CASKIN1, PKD1L2, ECHDC1, SRRM2, LITATS1, LOC100507053, DPH6-DT, TBC1D9B, ENSG00000280186, ENSG00000244879, CTSZ, GRIN2A, WNT10A, ENSG00000249540, AC018761.1, ADGRA3, RABL6, ZNF701,
SAYSD1, SCAMP2, PRR5, ANAPC5, NOL4, EPB41, PPP1R14B, RXRA, RMP24, FAM76A, NPM2, IMPA2, ERC1, KANSL3, AGO2, GTSE1, BID, ENSG00000236246, NMUR1, SMIM13, LCA5, MON2, L3MBTL1, UBE2V2, ENOPH1,
EFNA1, IRF6, UBE2L5, GFI1B, LSP1, ENSG00000283563, FCHSD2, CIT, FANK1, PCDHGA1, ACBD4, CDKN1C, AC012456.2, AC007250.1, MAGIX, AC008764.7, ENSG00000119812, C2CD2, GEMIN6, SEPTIN4, PES1, RMC1, SPRING1, PPFIA1, DRC10,
BFSP2-AS1, TRMT13, HSPBP1, SLC27A3, LRRC8B, MGME1, ADORA3, METTL2A, ANXA2R-AS1, ERCC6L, ELF4, KDM5A, RCN1, KRTAP5-14P, ENSG00000262099, ZNF8-DT, MTX1, ZCCHC9, COMMD5, ZNF529-AS1, CFL2, FAM161B, ENSG00000266364, CUL5, ATAD3C,
AP005264.4, DNAJB5-DT, GSTZ1, KLHL30, IGF2BP1, NCAPH2, C22orf15, ENSG00000228323, ATP5PO, ENSG00000159239, PRKAR1A, ZNF148, CARNMT1, TTLL7, THUMPD2, DMAP1, RPL36AP48, RNF38, TSNAX-DISC1, AC084871.1, DKC1, UBE2D2, DNAAF19, ENSG00000283635, MCOLN1,
ZNF354C, ENSG00000272762, OVOS2P, ATAD3B, FOXL2NB, IQSEC1, ADRA2B, ITGB4, TCF12, NMNAT3, TTYH3, EIF4ENIF1, PBX4, AARSD1, Z95114.4, UQCC6, MTPAP, IGF1R, SPMIP6, DLGAP4, ENSG00000258658, CAP1P2, ENSG00000283117, CELF2, MYL6,
STRIP2, FAM50A, TGFBR3, IL5RA, TBXAS1, ABCD2, ZNF784, PSTPIP1, C8orf34, NINJ1, DUSP10, DGLUCY, EMC3, RGS10, MGA, ACE, TMOD1, PXN, ENSG00000266441, ZDHHC18, PIGT, MITF, NFKB1, RGS3, ZNF76,
EIF4H, SCRIB, AP003119.3, RN7SKP119, BRCA2, CARMIL3, PPHLN1, RPTOR, AC011445.2, ENTR1, L2HGDH, COMMD2, SNRPB2, SNORA16A, MFF-DT, LIMK1, NAT9, SPATA4, TRPC4AP, TBC1D1, PDIK1L, ITFG2, ATF7-NPFF, KCNB1, LOC100288637,
METTL26, SLBP, STIMATE, M6PR, USP54, GNL1, ENSG00000266933, KIF23, NCOA2, SEPTIN7, SCAF4, NUP160, SUGP2, EDEM3, RNASEK-C17orf49, PROX1-AS1, ENSG00000181135, AL645608.7, IFNAR1, TMEM40, ZNF728, MECR, CLTCL1, USP13, SEC1P,
WBP4, UPF3A, NSA2, KLF10, RAX, MAP2K2, ZNF460, PCGF3, GPS2, ETHE1, CLSPN, PLPP3, MEF2D, ICAM5, TMA7B, HCFC1, CENPM, VARS2, CCDC77, H1-3, OLA1, MED20, ENSG00000256966, ENSG00000236790, LRRC1,
RASIP1, FH, KMT5C, STK3, ESPL1, STMN1, MPG, TIMM8A, DTD2, ENSG00000004866, SSBP3, ENSG00000224688, NOC2LP1, HAUS5-DT, LINC02985, AL355994.3, ABL2, DMC1, HEY2-AS1, RN7SKP114, LINC03100, GNB4, PTGES2-DT, SYN3, AP3S2,
GSTO1, SPRED2, WWC2, RGS12, VKORC1, HSD17B1-AS1, MAU2, SNX16, EMSY-DT, CDC42EP4, IFNGR2, PEX11G, STX8, FOXO1B, UBE3C, KCTD20, FGD6, ENSG00000254854, LY75, TNFAIP8, NADK2, NACA2, CACNB3, CCZ1, CRAT,
RPUSD1, AC005523.1, RNF5, NDUFA6, PARP9, LINC00933, FAM241B, MZT1, SNX15, RC3H1, SHBG, CAPZA2, ENSG00000228928, EPB41L4B, NUDT16L1, DOK4, ARHGEF26-AS1, XAGE5, PCOLCE, PDIA4, METTL17, ZNF596, ZNF341-AS1, ZBTB48, PDE4B,
LAYN, PEX13, CDR2, ENSG00000280303, CTNS, LINC02980, NARS2, BTF3L4, GTSF1L, PSMC2, ZNF614, GCSH, MYLIP, NDUFV3, JUP, ENSG00000231856, EIF4E2, HMBS, RCOR3, TMTC3, PI4KA, ATPAF1, AL355303.1, DLX6, HMG20B,
TMEM258, ANTKMT, ENTPD2, SLC7A7, CCDC102B, ZNF747-DT, MIR153-1, ENSG00000163156, PRDM2, WDR6, ENSG00000270533, ZNF565, RPS6KA3, RPL15, CFLAR-AS1, AAGAB, ENSG00000224647, ANKRD13C, CYP4X1, ENSG00000197182, CAMK2G, AC245140.2, HOXB6, TRG-AS1, SLC6A4,
PTEN, MORC3, VMAC, EZR-AS1, CETN1, CPD, RP9P, XYLB, GKAP1, ARL4C, SLC6A15, SMC3, LZTFL1, PNMT, RNPC3-DT, ZNF273, EP400P1, ENSG00000276958, TRIP10, VPS9D1, ZDHHC22, LNP1, ENSG00000255835, ELOVL6, NEURL2,
LDAH, INTS3, LIMD1, ENSG00000242759, COQ8B, RPS23, RTL8B, RCC2, BRD4, DLGAP5, ENSG00000239831, TMLHE, LHX6, ODC1, AKAP10, AP000547.3, WAC, APBB3, AC010761.2, NDUFA6-DT, PIAS1, CCNC, POPDC2, CHIC2, BZW2,
EOGT, MISO1, AC027307.1, NDST3, WHAMM, MAZ, TEAD3, PPP1CC, CBR3-AS1, TARS1, MEIS1-AS2, OXSR1, AC099508.1, VANGL1, PHB1, AL035420.3, PLEKHA1, ENSG00000254427, RPS26, PLXNA2, TMEM50A, DBI, SRP19, TSC2, DDX39A,
PROSER2, VPS13C, LINC02125, MICALL1, CCDC181, PPFIA3, SACK1A, GTF3A, PCOLCE-AS1, DNAAF11, ENSG00000267228, MTMR12, DDX21, SPTB, DTWD1, MIMS1, AK4, C6orf52, RAC3, FUNDC2, ENSG00000256128, PPM1F, ROCK1P1, ISG20, MARK4,
NUDCD2, TBC1D14, LIG3, ENSG00000228350, TDRP, TSPAN9, H3C12, DYNLT4, ALOX5, PRDM11, TSPYL6, FBLN7, ATP13A1, LRATD2, AC004156.1, NCOA4, ENSG00000260526, DHRS13, ORMDL1P1, MC1R, ENSG00000228750, ANKRD10, RNU6-8, MKRN3, ATP6V0E2,
LINC02762, LINC02609, SLC35B4, YBEY, ENSG00000256633, EID1, STRAP, ATG14, CIPC, PROKR1, ZNF48, SLAMF6, APP, FTO, PARAIL, PRMT2IP, TSLIG3C, CTSA, PPP1R1A, ENSG00000244573, AL009181.1, FAM227B, BMS1, G0S2, PGP,
IVNS1ABP, GCAT, GNAS, ENSG00000261071, RUSC1, IKZF4, PRKAR2A-AS1, AL592071.1, FAR1, GNAO1, CTSV, FHAD1, RUSF1-DT, PI4K2B, CNN1, LONRF2, ICA1, MLF1, ABLIM3, MMP15, RHD, SLC17A2, MOB4, EPB41L5, ATP2B1,
CGN, XBP1, MRPS30-DT, C17orf100, BTG2, TRAM2, NAGLU, ENSG00000250762, ENSG00000254635, RPL5, RBM8A, ATAD3A, FEM1A, AMZ2, NOP10, VASP, OBSL1, PSME1, VSIG10, SULT6B1, KILH, OLFML2B, AL392172.1, ENSG00000225760, ADAM19,
METTL25, HMCES, LINC02608, DISP2, LTBP3, LANCL3, ENSG00000236347, ZNF775, VPS50, COL4A4, ENSG00000169084, RAB7A, ZDBF2, LY6E, BLOC1S2, PYCARD, LOC105371083, ZWINT, ENSG00000233008, RCAN1, CRTC2, THOC2, CACTIN, LINC00898, SCGB1A1,
GNPDA1, EZH2, BRWD3, EDF1, ARMC5, MRPL44, ENSG00000268133, ENSG00000237301, GEMIN8, TBC1D17, PUS10, TRIM67-AS1, HIVEP3, ENSG00000255236, IL6, CRACD, QKI, TRIO, SGSM1, TTI2, ENSG00000272853, ENSG00000254027, TRIQK, TTC39C-AS1, PARN,
SAGE1, GREB1, NECTIN2, SMG8, LOC101929536, SLC33A2, SRM, ENSG00000233313, TGFBRAP1, ABCA2, ENSG00000282870, CYB5A, TENT5A, CEACAM21, ZNF394, MYG1, AC115618.1, PLEKHO1, C1orf220, ENSG00000230866, IPO7, MAPRE1, ENSG00000251445, PPP3CB-AS1, TDRD5,
SNORD15A, RFK, DDX55, SLC25A6, AC244453.2, DEK, AKAP8, PLBD1, PCDH7, HELT, ENSG00000262587, WDR70, DIS3, STX11, ZEB2, ARF6, KIF13B, MTCL2, NDFIP2-AS1, ENSG00000228274, GZF1, CASP8, P4HA3, IFT38, NDRG2,
STK25, SNORA21, NR1H2, ENSG00000258633, DEMA1, POLR3H, ENSG00000258790, ENSG00000257830, PMS1, NBPF9, ANP32E, DHDDS, RNU6ATAC34P, RERG, APH1B, LOC124902280, FOXD3, PWWP2A, CCDC183-AS1, CD9, COXFA4, OSGIN2, RASGRP3, AC015574.1, CDCA3,
PLEKHB2, TMEM109-DT, KCTD21-AS1, RUNDC1, ZNF101, GFM1, UBIAD1, SERTAD3-AS1, NPTN, DEUP1, ARHGEF3, SH3GL3, SGF29, PTPRG, TMEM191A, ZNF321P, TACC1, ENSG00000232104, IGSF3, C1QTNF2, AC008764.6, MET, TCP10L, FARP1, POLR1B,
LUZP1, METTL13, MPLKIP, MYBL2, HPS5, SPG11, HECA, RYK, FAN1, PRXL2A, SMC2, TMEM63B, ATP2C1, TEX9, LOC105377134, PEX10, MRPL22, TOMM5, SLC39A8, GPR155, ZNF555, MAPK6, RAI14, PTPRZ1, ENSG00000272916,
CGB1, GTF2IP4, ENSG00000224358, FAM114A2, ALG1L5P, ENSG00000259843, VTA1, TMCO6, TRIM3, GAS1, TAC1, AP005273.1, RNASEH2B, PSMC6, GIMAP2, FSAF1, TULP4, HMGXB4, RBM12B-DT, DAPK1, H4C11, PSMD7-DT, CD24, SLC25A12, RNF135,
HOXD13, RASL10B, NOTCH2, RPP14, ISLR2, ENSG00000272679, ENSG00000227702, EIF4G2, HIF1AN, ENSG00000225511, KIAA1549, CCDC186, PTDSS2, ULBP2, S1PR2, CSMD1, CPT1A, NT5DC3, OXA1L, AC004233.2, PTMA, CSTF3-DT, ASXL3, DYNC2I1, HEATR5A,
LOC105379311, CBL, KCNH3, LINC02583, HOMER3, AC134682.1, STRADA, ENSG00000261147, ACVR1B, GRPEL2, AC011500.3, ENSG00000272410, MRAS, GCNT1, PNPLA7, MERTK, STARD8, ZNF56P, NELL2, ARL16, ENSG00000198211, FAM13A, COX6A1, ENSG00000201533, SYNJ2,
KIAA0753, UCP3, BCL2, KBTBD2, NDUFA12, RAMAC, ARHGEF6, UBE2J2, MLC1, FA2H, PPME1, IFT46, AC087289.2, TSPAN4, PAPOLA, PRPF6, ENSG00000236514, CGB2, C11orf68, CRYZL2P-SEC16B, NOD1, PACSIN1, AL354892.1, TAP1, MAPDA,
C10orf67-AS1, PRR5L, BLOC1S3, ENSG00000234233, SETD5, SCP2, BSCL2, HIGD2A, ARVCF, PRPF38B, MNT, COL1A1, THEM6, ENSG00000271938, INTS10, CEP162, DENND2A, ATXN2, ENSG00000267335, NDFIP1, ANKLE1, BROX, SYMPK, GAREM1, AC090970.2,
GUSBP2, MPP3, RAB27A, ENSG00000225850, TMEM101, KIF2C, ZP1, DACT1, TFAP2A, ARHGAP27, CAPN12, CCNF, ENSG00000231196, TUBGCP2, ALKBH5, MYH9, GET4, ENSG00000258924, PSMA3-AS1, FAM222B, PRKCA, ZNF77, ENSG00000279809, RANBP10, GRIK4,
MYO5A, BEX2, BARD1, RLN1, CNTNAP2, SAT2, SRCAP-AS1, EFCAB6, HOXA4, MFHAS1, UBQLN1-AS1, CCDC107, OARD1, ENSG00000244513, CTNNB1, GAB2, AC009812.1, STEAP2-AS1, MIX23, SPATA2L, GJC1, CLDN6, NAA25, SYNM, LRRC8D,
LINC01152, ZNHIT1, RLF, SYT7, SQLE-DT, ACSM3, SLC29A1, ZNF613, KDELR2, RMND1, PBX3, PRR5-ARHGAP8, MKS1, ENSG00000269961, LINC02140, TCAM1P, RN7SL552P, PELP1, C14orf39, ENSG00000282527, UTP20, SLC25A36, GAS2L3, USP1, HEIH,
GAB4, AURKA, SMG1, C1QBP, BRPF1, USP10, SGO2, ENSG00000267740, HSPB1, IL18RAP, SYTL1, EXTL2, LINC01252, C3orf18, PIP4P1, IRF2, LMNTD2, SRRM2-AS1, AC008406.3, AC074032.1, NR2C2, CCDC159, PANK4, SND1, ELOVL5,
TCF3, ENSG00000253603, ENSG00000181222, LRRK1, QNG1, RABL2B, C10orf88, ZBTB44-DT, RNF6, RBM12, AP000936.1, HLA-DMA, HINT3, LINC01029, TBCB, ENSG00000228175, H1-9P, CARHSP1-DT, PPID, MMADHC, PFN4, FAM168A, TOPORS, HNRNPH2, AC063976.1,
SEPHS1P6, POLR2M, SNRPD2, NFE2L1-DT, UPP1, ENSG00000226856, WRNIP1, SUPT5H, EBAG9, ENSG00000165121, CD58, PCMTD1, VAMP3, ENSG00000224493, IL17RB, BCL9, BBC3, ZNF785, PSMD14-DT, TMEM53, PMP22, UBAP2L, DGAT2, ENSG00000247699, MEA1,
CYRIB, XPO6, STX16, SKP1, NOPCHAP1, AC108134.2, C1orf216, PIGB, LOC390251, ENSG00000263063, RESF1, ANKRD28, ILK, ERLIN1, NUDT7, COL4A6, HID1, MIRLET7I, COL4A5, TMEM272, SMIM1, MTDH, SACK1D, VTRNA2-1, PGAP4,
PIP4K2C, JMJD8, SHC4, TIGD1, DHCR24, USP44, MIR4530, TOP6BL, FAM151B, IGSF9, CSRP1, CENPP, RPL38, CEACAM7, METTL3, TMEM248, METTL2B, NDUFA11, RPRD2, USP39, DPEP1, ENSG00000258999, PSMD3, WFS1, CFDP1,
CFAP58-DT, ZC3H7B, MAFF, CHTF8, DOCK7-DT, CTCFL, ENOX2, CMBL, SLC35E2B, ENSG00000148362, AC092112.1, ARID1B, CCT6B, MICOS10, AC092720.1, PUS7, KSR2, ENSG00000169093, KDELR3, NDUFA5, KIF14, PTCH1, PPP1R21, UBFD1, OGFRL1,
ST6GALNAC3, SLC24A4, KATNA1, UBE2D1, APOBEC3C, ZFR2, PPP6C, ENSG00000272502, EIF4A2, MEGF8, SEPSECS, Vault-3, AC121764.1, DDX59-AS1, BSN, ENSG00000263809, AC026401.2, KREMEN2, ZNF852, ZNF442, SON, GAS7, TAF3, RNU2-17P, PHRF1,
AP003419.3, RMDN2, AC128687.2, HNRNPC, RBL2, ENSG00000270419, TSLIG3B, PXYLP1, CPT1C, EIF2B4, HTR3E, ARHGAP21, NKAPP1, SETD9, ANP32B, CCDC137, ENSG00000224466, CHML, FAM86EP, CDC42BPG, ZNF574, NRBP2, ENSG00000214369, MIR4650-1, SP8,
DENND4A, ALDH1B1, IZUMO4, CCNT1, ENSG00000255073, SLC19A1, ZKSCAN2, AC087521.1, TDRKH-AS1, ENSG00000280138, KDELR1, MIR17HG, SPRTN, ABHD11, CCDC167, TSGA10, ENSG00000250264, DHX40, PCDH1, UBE2K, ZBTB9, KCNN4, TNFRSF10B, MTFP1, AC018761.2,
NEUROD1, PCSK6-AS1, AC005618.1, CERKL, NUDT16L2P, RNASEK, KLHL22, ITGAM, ENSG00000229927, SCNN1B, CDC7, NBN, MOGS, ENSG00000278400, ANKRD17, RPGRIP1L, USP11, NUBP2, MYCBP2, TMX3, ENSG00000258404, TMED10, KLF11, ENSG00000233509, AL139246.5,
ENSG00000258256, PRC1, GLG1, CXCL16, LINC02610, ENSG00000253618, LINC00652, DNAJB4, MYCN, KIF26B, ABCC12, GOLGA8A, RPF1, RBM43, NUAK2, CHMP3, NKIRAS1, ENSG00000174840, NWD2, CTIF, AC137630.3, SLC39A11, NCAPD2, PEX7, EXOC7,
SNORA24, COQ6, GATAD2B, PITRM1, ENSG00000272752, RRAGC-DT, TMA16, SF3A2, VASH2, TES, DEPDC1B, DENND2B, AC008060.4, ZC3H11A, MIR548AW, SLC39A6, CORO6, ADCY4, PSPH, RHOF, ENSG00000246889, TRBV29OR9-2, AC005786.2, FGFBP3, BRF1,
PIKFYVE, ENSG00000196741, CCND1, RUSC2, AXDND1, ZNF592, CACNA1G, FRMD6-AS1, AL162171.1, ZNF467, CRYBB2P1, LOC107984948, MPND, TEC, TMEM50B, ENSG00000282827, SNX24, ARFGAP3, ENSG00000279886, IRX4, EDIL3-DT, IGFL4, KHDC1, ENSG00000277142, AL356488.2,
LARP1B, ENO1, ENSG00000251003, CCHCR1, NUDT16-DT, GCHFR, KBTBD6-DT, LARP1, ZNF589, GTF2A1-AS1, ACTR3, NEBL, PACSIN3, CCK, ADGRL1, KPNB1-DT, RHBDF2, ENPP1, FLJ46284, TTL, NFATC3, BIK, FIRRE, NETO2, SPPL3,
AC067750.1, MBIP, AXL, TMCC1, RNASE7, ZMYM4, RN7SL443P, RN7SL241P, BRPF3, RPL26L1-AS1, HES7, PDK2, HSPD1, NVL, GPAT3, ENSG00000260537, LOC100128362, RBM45, MRPS25, LAPTM4B, ENSG00000226054, ENSG00000273596, EBF1, RREB1, CCDC169-SOHLH2,
RNF130, LSM10, GPR37L1, RBM28, HNRNPH3, HAR1B, CACNA1G-AS1, MRPS17, GLI4, SIDT2, PPWD1, RWDD3, USP5, ACSF3, MPHOSPH6, GABRE, KIRREL3, ZNF138, APBA1, NPAS2, STIM1, CRIM1, MYEF2, PTPN12, MYO18A,
ENSG00000229539, SMIM19, F8, PPP1R13B, CTBP1-DT, LIN7B, ATF7IP, MAP3K20, FKBP7, PFN2, DAXX, ENSG00000261514, NGRN, PRDM16, DLX2-DT, RPS4XP16, ASB6, MYO1D, FPGS, ENSG00000218173, HIP1, ENSG00000238290, CCDC183, COX15, MAP4K1,
ENSG00000226074, ADSL, CMC4, TEAD4, AP1AR, ANKRD31, POP5, UBXN2A, SULT1C2, LRIG2-DT, LIX1L-AS1, Z93930.2, ANKRD19P, AKAP1, FSCN1, MZT2A, USP37, NECTIN1, ARHGEF9, MIA3, GAS6-DT, STAG3L5P, TMCC2, LYPLA1, SNHG12,
CPM, INO80C, ERH, COA4, VSNL1, ZNF747, B3GNT8, LAMB2, MCM3AP-AS1, BAHD1, KCNC4-DT, SPATA20, EEA1, AC025766.1, MEX3C, AC078776.1, AL354919.2, ENSG00000267733, MAP4K5, AC132872.1, SLC26A11, MRPS33, KCTD10, SMTN, TYRO3,
EIF3D, NDUFB11, GART, CATSPERD, ENSG00000245526, AL160313.1, RAB3IL1, GPC2, STUM, VRK1, TM2D1, ZNF514, SMIM7, RNU2-52P, ATP8B1-AS1, TOMM70, GINS3, IPO13, LINC01356, PXMP4, ENSG00000234177, AC133550.3, LINC01572, MXD3, PGR,
ENSG00000213783, CA13, CWC25, SYT12, SLC6A17, TMEM44, RASSF1-AS1, FRMD4A, F2RL3, ENSG00000224311, FYTTD1, SIRT6, HTATSF1, TMEM191C, GULP1, RNF216, B4GALT3, RGS20, CLCF1, DYNC2LI1, PRPF8, YIPF4, MCTP1, ENSG00000260493, CTPS1,
HSPB9, PGF, UXS1, ZNF252P, ENSG00000255254, MIR4734, BMP1, ENSG00000246250, AKT3, PRPS2, MRGBP, CYB5R2, ZNF746, ENSG00000261439, BHLHE41, CBR1, NEK1, AC007029.1, SQSTM1, TM4SF19-AS1, ZBTB25, ENSG00000256206, NPEPPSP1, MBTPS1, PDS5B,
PDE6D, DHX29, CCDC66, ACSS2, ENSG00000269026, POLD1, TCP11, ZNF410, ENSG00000253669, AC022364.1, TMEM129, ABHD14A-ACY1, APLP1, SLC37A2, ANAPC7, N4BP2, RN7SL290P, GPNMB, ELOVL2-AS1, KIFC1, GOLGA5, APOC1, CPSF1, AC138512.1, DHX16,
ERC2, STK32C, LINC00454, SET, LYSMD1, PTPRB, HCFC1R1, HDHD2, RAB40C, GLA, AC006213.2, MGAT4A, TTC28, SIRT3, FTX, MED1, EVA1C, SCLT1, ENSG00000250634, TOMM22, GPAA1, GLUL, CDH13-AS2, FOXJ3, PMS2P4,
GPRC5C, TM2D3, POGLUT2, HMX3, EIF2B5, ZBTB10, MBD2, PRR3, TEX30, XTBD1, RALGPS2, NDE1, SHPK, CHKB-DT, ENSG00000270504, FGF14-AS2, STAT5B, TBX6, HMG20A, TRA2B, PPM1K, ENSG00000270705, SNIP1, TSPAN14, AGPS,
B4GALT2, AL512598.1, PHF20L1, TSPEAR-AS1, ENSG00000257921, ENTPD6, RNF13, ENSG00000262879, FTSJ1, RAD9A, FAM135A, RNF166, ARHGAP22, COL15A1, TMEM232, NHLRC2, CREB3L4, ENSG00000259164, WDR18, STARD13, GADD45GIP1, ZSCAN32, IMPACT, MRPS27, CENPV,
ARID2, FICD, RTBDN-AS1, LAMB1, BECN1, AL356652.1, ENSG00000214559, FAM47E-STBD1, LINC00200, SNORD26, NANS, RBM7, TMEM143, PAK1IP1, AC022098.2, MBD1, MRPS21, KDM1A, ENPP2, SGK3, LRP4-AS1, SLC27A4, ADAD2, RPS5, RAB14,
URGCP-MRPS24, R3HCC1, ATG4D, SNX25, DOHH, SNHG20, MIR5091, OTULIN, PARPBP, TRAPPC12, COPS6, COP1, SRRM1, LINC02572, PLXNB1, UNC13D, SYNGAP1, HUS1, MGAT1, LINC01665, ARRDC3-AS1, SLC25A25, RAB11FIP5, NDUFV1-DT, ZNF566,
CIAO3, SLC12A2, LINC03050, ENSG00000258384, ZNF354A, RAD54B, MRPL19, SLC66A2, SEC61G-DT, DCTN1, ZBED3-AS1, LINC01876, CAMSAP1, DDX53, GCLM, KIF21A, PRADC1, MMACHC, UBE2M, KATNAL1, LINC01482, ALDH18A1, ENSG00000250159, RN7SL719P, ENSG00000260347,
ESPN, ETV4, TBC1D25, MUC3A, TECR, ZNF10, VCPKMT, ASH2L, URI1, ZBED1, ENSG00000233975, KIF13A, AP003068.3, LURAP1L-AS1, PGAM5, TRPM4, RPL36A, MON1A, LOC124902847, NOXO1, STIM1-AS1, LOC124906209, HES2, PRXL2B, ARHGEF2,
DDX11, IRF2-DT, ITGB8, CABP1-DT, IGFBP2, SUPT4H1, SEMA3B, AC023389.1, CCDC144CP, KCNA6, MEMO1P4, SEPTIN7P11, NT5M, TLE5, TSR3, BRAF, C15orf61, RBM15B, DIP2A, GALNT10, LINC01629, ABCE1, SNTB2, HCG15, ZSCAN10,
EIF3B, GOPC, PRELID3A, CDH15, GATC, SESTD1, MYDGF, CCT2, VSIG10L, NDUFAB1, AC023509.3, FKBP4, TTC9, NMRAL1, HSPE1-MOB4, CYTIP, ENSG00000276116, ZNF281, DUSP14, GSE1, ZMAT3, LNX2, SPCS1, S100PBP, ZNF586,
LINC00879, EXD1, UNC93B1, BAHCC1, TP73, ZNF385A, NDUFC2-KCTD14, AGPAT1, TLE2, ATMIN, ALG1, SLC43A1, MTF1, C22orf46P, ARHGAP40, FIGNL1, ENSG00000250644, NTHL1, MRPL16, CREB3, PSMA5, ANKIB1, RUBCNL, GRM3, TLNRD1,
TRIM35, CLDN7, COA6-AS1, GPC3, BMP8B, WNK2, IDUA, AC093512.1, RNF32, SPTAN1, TVP23B, PSORS1C1, ARHGAP5, THAP9, ZNF423, ENSG00000229766, SCMH1, GPALPP1, COPS7A, UPB1, DNPH1, CUX2, CTSF, AC008280.3, ELP2,
HLCS, CLPX, CNTNAP3B, LINC01168, CST3, U2SURP-AS1, POGLUT1, AC084082.1, SIX2, ENSG00000280161, UQCC1, LRFN4, SMARCD1, FZD1, ENSG00000206549, SAMD11, RAD21, WDR13, ZFYVE28, SPIN1, LZTS3, ELAVL2, MINDY2-DT, NCOA6, GBA1,
COLEC12, C2CD5, ENSG00000272269, FANCL, CACNA1H, MIR4258, ZNF232-AS1, SCARNA2, TOMM34, COMMD6, C9orf40, ENSG00000271099, ZFPM2, LNCOC1, ATXN7L2, TMEM218, GPR37, ENSG00000250362, AC108142.1, GPRIN1, CAMTA1, MCCC2, ZC3H14, AC026191.1, PPP2R5C,
LCA5L, DUS1L, LDOC1, CHD9, KCTD9, PTBP2, ENSG00000256825, RTF1, PABPC4, ZNF84-DT, MID2, MCCC1, MIR4727, CDC34, LRRK2, ENTHD1, TCF24, UAP1, SLC25A53, ZNF768, ENSG00000255968, ZNF213-AS1, ENSG00000255517, ARL2-SNX15, SPATA24,
ENSG00000144455, ANAPC10, ATG12, TOGARAM1, PLEKHG5, LINC02734, RBBP8, AP1M2, LUC7L3, ZNF584, IL17RC, TNNC2, ZNF286A, SEPTIN7-DT, AKAP12, ARMCX2, DYM, SPO11, NRXN2, MED31, EXTL3, BTNL9, ATP6V1E2, RABGEF1, MIR100HG,
A1BG-AS1, LINC-PINT, TTC33, CANX, CUL4B, CCDC9B, ABCA10, COLGALT2, LEPROTL1, NR2C1, CORO1A, PHACTR1, RUBCN, AC079174.1, GIHCG, LONRF3, HDAC7, ENSG00000269921, JPT2, DSG2, GPRC5D-AS1, TRAFD1, ENSG00000270980, MAPK6-DT, ASAP1,
MELTF, LOC101927896, FAM13C, CKLF, Y_RNA, ST7-OT4, ENSG00000277072, POMT1, HELZ, NFYB, CALHM4, PCGF2, ENSG00000283108, PIDD1, ARHGEF11, F11R, ID2-AS1, GPLD1, SH2D5, ENSG00000225138, USP27X-DT, ZNF670, ENSG00000273154, MIR132, ZFYVE27,
ANKRD20A5P, SNAI2, STEAP1, ELOVL1, ENSG00000256028, SRGAP1, POTEF, CACNB4, NCOA5, TRMT6, FBXW7, STON2, GIGYF2, PCSK9, PRPF39-DT, NLGN1, NUP93-DT, ENSG00000258620, ZNF843, CCDC150, LINC00847, CRYL1, PDS5A, ENSG00000213904, DCAF7,
RPS27AP4, TUBA1B, TMEM185A, MTRF1L, ENSG00000236519, CHGB, AC013356.2, TASOR2, UGGT2, AC084864.1, LOC124904535, LINC01770, RAP1GDS1, OTUD4, HOXC9, GLUD1P2, CPQ, KXD1, DERL3, ENSG00000261459, RNF2, LMBR1, GALNT7-DT, ZNF395, HMMR,
FAM217B, ADAM30, GTF2B, CLP1, CXXC4, NECAB2, CENPBD1P, SCAMP3, AC015712.1, YWHAZ, IL1B, AC010336.1, NEK3, PLCB2, WDR90, ENSG00000281676, JOSD1, AC005332.4, SSPOP, ENSG00000236869, NABP2, VEZT, AC083843.2, MFF, CKS1B,
H3-3B, MIGA1, CSTF1, LOC101928053, SHF, ENSG00000187172, ZCCHC24, CAT, CAP1, LRRC41, SPOCD1, TBX20, SGPL1, PPP1R11, FASN, RBM26-AS1, FRG1, DPP9, NXPH1, GALNT12, EML5, AL008718.2, ZNF45, CCN1, RARA,
ZFP69B, COPS9, NDUFAF5, BCL7C, KISS1R, RTN1, ENSG00000272931, YBX1, DOCK11, DESI1, ENSG00000268790, MTMR9, SAXO5, PARP1, ENSG00000261553, DENND2D, TOP1, MACROH2A2, HLF, BRME1, PHACTR2, SLC39A9, PFDN1, AL110292.1, AL121672.1,
ENSG00000253445, SEC61A1, CARMIL1, H6PD, RRP8, LYSMD4, LOC105369167, DACT3-AS1, MCRIP1, TTC12-DT, IL20RB, RNASEH1, ARMC6, LTBP4, VOPP1, GALNTL6, ENSG00000264668, CLGN, SPECC1-DT, EEF1D, LINC00960, FGD5-AS1, COA3, NAB2, HEATR1,
NCBP2, TMC8, VPS36, GPD2, RBBP4, RNF175, AP2A2, ARFGEF3, GPC6, MBD3, SPCS2, ENSG00000186184, RDH13, SPOPL, CADM1, SUSD3, FOXP4, LINC00665, GK, CLN8, TUBGCP3, GPRC5A, NUDC, ENSG00000255104, ARHGAP11B-DT,
ESAM-AS1, DMRTC2, ZNF704, NUFIP2, ODF2, LCMT1-AS1, NOS3, SAMD3, FAM242A, LINC00471, APOLTP, PRKACA, DENND2C, LINC01547, UNC119, TMEM116, MOB1B, CNNM2, ENSG00000273677, AC004908.2, DNAI7, UPF2, PACSIN2, RNF121, RBM27-POU4F3,
WBP1, ENSG00000124224, LINGO1, TM7SF2, CLDN23, PYGM, ENSG00000215464, SNX5, SP5, POU3F2, CSNK1A1, BCL7B, MYL6B, MN1, GALT, ATXN7L1, SEMA3D, MLXIP, DPH5, COX20, DSTYK, TMEM132A, ERI1, RXYLT1, AMOTL2,
ITFG2-AS1, BTK, COL2A1, PHF19, LINC00620, TBC1D32, LOXL3, RNU6-1219P, RNU5B-1, VWA7, RIPK1, OSBP2, TRMT9B, ENSG00000224167, KNOP1, BX284668.6, CTDSPL2, ENSG00000278773, MIR9-1HG, ASRGL1, RRP1B, RANGAP1, SUCLG1, ENSG00000180071, RPL7,
DDX50, TRDMT1, SMAD3, HDAC2, C18orf63, TMEM268, LOC105370921, LOC105372558, RUVBL1-AS1, RASSF7, PRPF31, DLEU2, UBE3A, ENSG00000256594, SOCS4, UTP14A, UPF1, ENSG00000266865, PDLIM2, TNNI3, FAM81A, IDH1, HSF2BP, CCS, ZNF354B
